# Myc (Myc proto-oncogene, bHLH transcription factor) (part 7 of 7)

Organism: Mus musculus
Source: UniBind robust binding sites
Method: ChIP-seq peaks with a well-placed motif match, within 1000 bases of a transcription start site; from most of the collection's experiments

Genes with a site, most supported first, continued:
Mir6904, ENSMUSG00000089429, Gm37177, Vmn1r1, Mark1, Gm37662, Gm37849, 1700023G09Rik, Gm37929, Kcnk2, ENSMUSG00000104507, Gm38245, Gm28172, Prox1, Prox1os, Gm23153, ENSMUSG00000106474, Gm37074, ENSMUSG00000103114, Mir3962, Cr2, ENSMUSG00000080655, Iyd, Rgs17, Zc3h12d,
Gm30906, Rpl17-ps11, ENSMUSG00000098635, Il20ra, Pde7b, Gm33728, 4930455C13Rik, ENSMUSG00000112405, Raet1e, Enpp3, Gm48084, Mtcl3, ENSMUSG00000056316, ENSMUSG00000110744, Gm47700, Gm19073, ENSMUSG00000110799, 4930591E09Rik, ENSMUSG00000111055, Mfsd4b2, Nr2e1, 9030612E09Rik, Sobp, ENSMUSG00000091358, Gm18669,
Gm47389, ENSMUSG00000098418, Popdc1, Gm26257, Pkib, Pla2g12b, Pldi, Gm48074, Tacr2, ENSMUSG00000112901, Gm18777, Gm26359, Gm47531, Tmem26, ENSMUSG00000052426, Gm33979, Gm48024, Rsph14, Gstt1, Col6a2, ENSMUSG00000112818, Krtap10-4, ENSMUSG00000112662, ENSMUSG00000112433, Mir6907,
ENSMUSG00000055704, Hcn2, Prss57, Mir6910, Gm15124, Gm15123, Gm47793, Mir5615-2, Mir5615-1, Atcay, Tektip1, Gm47073, Gm4799, Gm47170, Gm34184, ENSMUSG00000111478, Ascl4, ENSMUSG00000112613, 4930486F22Rik, Gm48461, Chpt1, Nr1h4, Gm32468, Gm17745, ENSMUSG00000090159,
Gm48657, Gm47719, Gm47718, Gm48427, Gm33782, ENSMUSG00000055108, Gm35722, Acss3, Gm23105, Gm23698, ENSMUSG00000112430, Gm37189, Glipr1l1, Ptprr, Kcnmb4, Kcnmb4os2, Gm49344, Gm48403, Gm47480, 4921513I03Rik, Gm48202, ENSMUSG00000112871, Gm47972, Mir546, Slc26a10,
ENSMUSG00000092593, Nxph4, Tac2, Rdh9, Rdh16f2, Rdh7, Gm26876, Or10p22, ENSMUSG00000087111, Gm12735, Gm11951, Tcn2, Osm, Gm11960, Gm11962, Ramp3, Adcy1, Vwc2, Gm12047, Rpl15-ps1, ENSMUSG00000077621, Gm12066, Efemp1, Gm12108, Il9r,
Tlx3, Tenm2, ENSMUSG00000085533, Gm12153, Il12b, Gm12161, Gm16034, Adamts2, Grm6, ENSMUSG00000084744, Gm11186, Il4, ENSMUSG00000060068, Acsl6, ENSMUSG00000086039, Slc36a1os, Sparc, Mir7652, H3f4, Prss38, Gm15755, Or2aa1, 1700007J10Rik, ENSMUSG00000086536, Tnfrsf13b,
Rnf112, Grap, ENSMUSG00000084020, Gm10428, ENSMUSG00000086677, 9630013K17Rik, Mir6923, Dhrs7c, Pik3r5, Mfsd6l, Gm12306, ENSMUSG00000088787, Tmem88, Tmem102, Gm12311, Slc16a11, Tm4sf5, Psmb6, Gm23226, Aspa, Or3a1c, Sgsm2, Doc2b, ENSMUSG00000087059, Gosr1,
Nos2, Gm44787, ENSMUSG00000086474, 5730455P16Rik, C030013C21Rik, Ccl12, Tmem132e, Slfn4, Rasl10b, Ccl3, Gm37391, Tbx2, 2610027K06Rik, Gm26439, Gm11489, Hsf5, Rnf43, Mir142, 4930556N13Rik, Ngfr, Gngt2, Snf8, Ttll6, Hoxb8, Hoxb7,
Hoxb5, Hoxb3os, Prr15l, Arl5c, Tcap, ENSMUSG00000064491, Krt28, Krt10, Krtap2-4, Krtap29-1, Gm52966, Krt14, Ghdc, Cntnap1, Ccr10, Becn1, Gm11618, G6pc1, Brca1, ENSMUSG00000065944, Gm20659, Nags, ENSMUSG00000081677, Fzd2, Adam11,
ENSMUSG00000085360, Gm11661, Gm22000, Efcab3, Gm11651, Gm11683, Abca8a, Gm11674, BC006965, 4732490B19Rik, 1700092K14Rik, Dnai2, Grin2c, Mir3968, Llgl2, Cdk3, Rpl36-ps1, Cygb, Gm16045, Gm11734, Gm11724, Enpp7, ENSMUSG00000086306, ENSMUSG00000086547, Gm11762,
Tex19.2, Gm26520, Gm6682, Fkbp1b, Apob, Kcns3, Vsnl1, Platr19, Gm18114, Gm48607, Cimip5, Kcnf1, ENSMUSG00000112994, Gm48525, Cys1, ENSMUSG00000113616, Dcdc2c, Gm48904, Fam110c, Gm6993, Gm25913, Gm24922, ENSMUSG00000113792, Lsmem1, Nrcam,
Gm36971, Gm35135, 1700031P21Rik, 1700104L18Rik, Mir1892, Gm24296, ENSMUSG00000112348, ENSMUSG00000089894, Gm2649, Lrfn5, Gm4806, ENSMUSG00000113501, Mdga2, Nemf, Pygl, F730035M05Rik, Gm33929, Sertad4b-ps, Gm39473, Rhoj, Gm47690, Esr2, Sptb, Ttc9, Papln,
Numb, Ptgr2, Gm48709, Gm38355, Prox2, Pgf, Esrrb, Vash1, Ngb, Nrxn3, Sel1l, Spata7, Gm48147, Gm25801, ENSMUSG00000082604, Gm48771, Slc24a4, Gm16339, ENSMUSG00000095174, Fam181a, Ifi27, Gm24334, Gm17033, Meg3, Mir1906-1,
ENSMUSG00000098617, ENSMUSG00000099132, Gm37899, Mok, 4921507G05Rik, ENSMUSG00000097381, Lbhd2, Gm15995, ENSMUSG00000113926, Aspg, Ighm, Ighv8-6, ENSMUSG00000099299, Dnah11, Itgb8, ENSMUSG00000113091, ENSMUSG00000113259, Calml3, Gm47514, Gm8725, Chrm3, Gm47021, ENSMUSG00000096198, Gm47882, ENSMUSG00000095025,
Gpx6, H4c9, Gm48356, Vmn1r203, Gm11300, Vmn1r219, Vmn1r-ps135, Gm11333, H2bc7, H2ac7, ENSMUSG00000105924, ENSMUSG00000088030, H1f1, Cmah, ENSMUSG00000084788, ENSMUSG00000113216, A330102I10Rik, Gm23206, 1700018A04Rik, Gm48073, ENSMUSG00000098788, Serpinb1a, 1110046J04Rik, ENSMUSG00000113883, ENSMUSG00000114329,
ENSMUSG00000100932, Gm47994, Gm47530, ENSMUSG00000114662, Mak, Rnf182, Gm27007, Rbm24, ENSMUSG00000087913, A330033J07Rik, Gm8588, Mirlet7a-1, Gm32834, Shc3, Gm18473, Gm48622, Gprin1, Sncb, Tspan17, Mir6943, Pitx1, Neurog1, Tgfbi, Spock1, Gm34558,
Gm48397, Gm35333, ENSMUSG00000114643, Zfp1008, ENSMUSG00000095020, Fbp2, ENSMUSG00000113257, Gm47603, Gm47585, Mir27b, Mir23b, Mir3074-1, Mir24-1, Gm47123, Gm49532, Gm7911, Zfp712, ENSMUSG00000114516, Zfp87, Gm26965, ENSMUSG00000113790, ENSMUSG00000113909, ENSMUSG00000114038, Gm47467, Gm5626,
ENSMUSG00000077337, Ell2, ENSMUSG00000114125, Gm24163, Gm21959, ENSMUSG00000114401, ENSMUSG00000114522, Gm4813, Gm4936, ENSMUSG00000050334, Gm49223, Ankrd34b, ENSMUSG00000090907, Cmya5, Gm32351, Pde8b, Rps18-ps4, ENSMUSG00000114348, Gm4815, Tmem171, Gm35215, Gm37830, Gm17160, Shisal2b, Rnf180,
Rps3a3, Rab3c, ENSMUSG00000114307, Gm38397, Isl1, Hcn1, ENSMUSG00000086709, Gm48265, Ccl28, ENSMUSG00000091563, ENSMUSG00000079391, Gm3252, Gm3411, ENSMUSG00000114937, Cfap70, Synpo2l, Dusp13b, Zfp503, Gm18215, Gm48005, ENSMUSG00000114553, Itih1, ENSMUSG00000115120, Gm48914, Tmem273,
ENSMUSG00000115523, Gdf10, Anxa8, ENSMUSG00000115431, A930038B10Rik, ENSMUSG00000089901, Gm32857, ENSMUSG00000115209, Gm10371, Gm49132, Gm49137, Gm49189, Gm49519, 4930572G02Rik, ENSMUSG00000087756, ENSMUSG00000089416, Armh4, Gm49133, ENSMUSG00000078125, ENSMUSG00000115827, Gm43766, Sall2, Or4e2, ENSMUSG00000064742, Slc7a8,
Rnf212b, Slc22a17, Dhrs2, Gm49378, Gm49299, Tgm1, Sdr39u1, ENSMUSG00000058581, Gja3, Phf11d, ENSMUSG00000089253, ENSMUSG00000115531, Gm18146, Mir6541, Gm4151, Blk, Sox7, Mir124a-1, Hmbox1, Ints9, Adra1a, Nefl, Nefm, Pdlim2, Gm4240,
Reep4, Npm2, Dok2, Gm10132, Gm48954, Tnfsf11, Pcdh8, Pcdh17, Gm9275, Gm49218, Gm41230, Scel, Gm5671, 9330188P03Rik, Hs6st3, Gm9395, ENSMUSG00000090674, ENSMUSG00000114999, Plcxd3, Gm49073, Card6, Gm8139, Spef2, Gm10389, Gm49106,
Gm49107, ENSMUSG00000115441, Cdh6, Gm49160, Gm48996, ENSMUSG00000115161, Snord123, ENSMUSG00000115140, Gm49091, 9430069I07Rik, ENSMUSG00000115829, Gm49262, ENSMUSG00000115127, Gm10384, Grhl2, Gm16136, ENSMUSG00000080408, Gm24751, Gm49079, Gm2361, Gm48926, ENSMUSG00000115200, Gm49211, Gm20712, Gm2682,
ENSMUSG00000116498, Tg, Khdrbs3, Mapk15, BC024139, Lrrc24, Gm35933, 1700109K24Rik, Ncf4, ENSMUSG00000115854, Tmprss6, Il2rb, Cyth4, Pick1, Gm49486, Pdgfb, Gm23220, Mchr1, Gm22067, Mei1, Tnfrsf13c, Wbp2nl, Pheta2, Cyp2d10, ENSMUSG00000098722,
Mir3080, Nfam1, Gm17206, Scube1, Mpped1, Efcab6, Sult4a1, Gm22890, Gm29666, Gm49539, Cimap1b, Cpt1b, Shank3, ENSMUSG00000118456, ENSMUSG00000095169, Gm41392, Ccdc184, Spmip11, Drc2, Prkag1, C1ql4, Gm25183, Kcnh3, Gm25999, Gm49458,
Gm49483, ENSMUSG00000092014, Fam186a, Tmprss12, Krt7, Gm671, Krt87, Gm49501, Gm49423, Prr13, Hoxc13, Hoxc12, Hoxc10, Hoxc9, Hoxc8, Gtsf1, Gm49509, ENSMUSG00000085048, Gm15835, Mir6364, Gm41414, Tmem114, Gm49549, ENSMUSG00000087982, Grin2a,
Rpl39l, Emp2, Tekt5, Gm11172, ENSMUSG00000093897, ENSMUSG00000115911, ENSMUSG00000115936, 2310015D24Rik, Bmerb1, Ifitm7, Gm49595, Ppil2, Gm24927, 4930588K23Rik, Cdc45, Ufd1, ENSMUSG00000060811, Iglv1, Gm43388, Klhl6, Cyp2ab1, Gm20615, C730014E05Rik, Gm4521, ENSMUSG00000092545,
Gm8253, Gm49636, Meltf, ENSMUSG00000103847, Muc20, Muc13, Adcy5, Fstl1, ENSMUSG00000084602, Lsamp, Zbtb20, Gm49735, ENSMUSG00000093912, Cd200l2, Gm49585, Tagln3, Phldb2, ENSMUSG00000064932, G730013B05Rik, 1700116B05Rik, Gm49581, Epha3, Htr1f, Mir99a, Gm49603,
Mir155, Jam2, Grik1, Krtap22-2, Gm49689, ENSMUSG00000116834, ENSMUSG00000097768, ENSMUSG00000116947, Gm49620, Ripply3, Fam3b, Tmprss2, Gm4829, ENSMUSG00000116941, ENSMUSG00000094843, ENSMUSG00000096780, 1700010I14Rik, ENSMUSG00000117015, Gm49808, Gm37402, Smok4a, Gm34567, Thbs2, Dynlt2a3, Ermardl2,
Gm7177, BC002059, Vmn2r-ps127, Zfp677, Zscan10, Kremen2, Caskin1, ENSMUSG00000117577, Gm50312, Rhbdl1, ENSMUSG00000118105, Decr2, Pdia2, Hba-ps4, Mir3083, Gm26724, Gm16005, ENSMUSG00000085846, 1700030A11Rik, ENSMUSG00000087693, Pxt1, Cpne5, Mdga1, ENSMUSG00000086534, ENSMUSG00000117962,
ENSMUSG00000089622, Tff3, Tff2, Gm15318, Ubash3a, Gm50218, Pde9a, Gm38099, ENSMUSG00000092602, Btnl6, Btnl7-ps, Prrt1, Tnxb, Cfb, Gm20547, Hspa1l, Hspa1a, Mpig6b, Ly6g6c, Ly6g6e, Mir6975, H2-Q6, H2-Q7, Sfta2, Gm20508,
H2-T23, H2-T13, H2-T3, Gm20391, ENSMUSG00000092317, Trim15, Trim40, ENSMUSG00000092239, Polr1has, Polr1h, Or2i1, Or12d12, Enpp5, Mymx, 4930542M03Rik, Bicral, Trem2, Tspo2, Unc5cl, Gm22978, Gm49901, St6gal2, Ebi3, Znrf4, Catsperd,
Gm49887, Dennd1c, Tnfsf14, Nudt12, Mir6420, AU016765, Gm4701, Themis3, ENSMUSG00000088581, Dlgap1, Clip4, Gm49880, Gm31235, ENSMUSG00000117187, Gm18649, Gm50087, Cdkl4, Tmem178, ENSMUSG00000117509, Gm49967, Epas1, ENSMUSG00000117486, Lyzl1, Gm26682, Fzd8,
ENSMUSG00000117641, Gata6, ENSMUSG00000117573, ENSMUSG00000117536, Gm15328, Klhl14, 4930426D05Rik, Mir6360, Gm49977, Gm16344, Proc, Gm5969, Ercc3, Gm24432, Cdc25c, ENSMUSG00000097755, Fam53c, Dnajc18, Gm26672, Pcdhgc5, ENSMUSG00000118056, ENSMUSG00000089983, ENSMUSG00000083766, Stk32a, ENSMUSG00000117742,
Lvrn, ENSMUSG00000093158, Gm49975, 9130209A04Rik, Prr16, Gm33732, Gm50366, 2210409D07Rik, ENSMUSG00000080779, Arsi, Afap1l1, Sh3tc2, Spink13, Gm22210, ENSMUSG00000117860, Gm37643, Gm50117, Ldlrad4, ENSMUSG00000117889, Dynap, Gm31908, F830208F22Rik, ENSMUSG00000087838, Kcng2, D330025C20Rik,
Gm52988, ENSMUSG00000118225, Dipk1c, ENSMUSG00000089760, Gm50404, ENSMUSG00000117948, Dok6, Gal, Aldh3b1, Gm50327, Doc2g, 2010003K11Rik, Tmem151a, Cnih2, Ctsw, Naaladl1, Batf2, Pygm, Gm14965, Gm14968, ENSMUSG00000084825, Catsperz, ENSMUSG00000096774, Plaat5, Slc22a27,
Gm24452, Pepf, ENSMUSG00000118027, Zp1, Gm6501, Ms4a1, Gm4952, Or5b21, ENSMUSG00000117699, Gm50136, Entrep1, Gm50308, Pip5k1bos, Gm50342, Gm50101, Ranbp6, Gldc, Gm29863, Gm50140, Ankrd1, ENSMUSG00000117990, 1700122C19Rik, ENSMUSG00000118335, Cyp2c70, Tll2,
Gm23113, Pyroxd2, Gm50194, ENSMUSG00000117958, Scd2, 4930414N06Rik, Cyp17a1, As3mt, Gm19557, Gm50281, Rbm20, Gm16299, Gm50285, Mir5623, Emx2, Emx2os, Acbd7, Gm36988, Gm13391, ENSMUSG00000025783, Gata3un, ENSMUSG00000102196, Gm13293, Cubn, Ptf1a,
Ptf1aos, Gm14441, Gm53031, Tor4a, Rnf208, Grin1os, Fcna, Kcnt1, Adamts13, Pierce1, Gbgt1, Cstad, Asb6, Qrfp, Gm13442, ENSMUSG00000090157, Gm13412, Eng, ENSMUSG00000085087, Gm13408, Traf1, AI182371, ENSMUSG00000084768, Gm35202, ENSMUSG00000081496,
ENSMUSG00000085141, Gm44283, Gm44144, Gm13455, Gm25338, Gm25215, ENSMUSG00000083449, ENSMUSG00000085429, Gm13546, ENSMUSG00000091922, Gm13572, Baz2b, ENSMUSG00000086603, Pla2r1, Kcnh7, Galnt3, Gm28638, Gm13616, Abcb11, Gad1, Gad1os, Cybrd1, ENSMUSG00000084794, 6430710C18Rik, Sp9,
ENSMUSG00000086546, ENSMUSG00000099302, Gm28640, Hoxd11, Hoxd10, ENSMUSG00000052371, Haglr, Hoxd1, Gm14425, Ttn, Zfp385b, Gm14463, Cerkl, ENSMUSG00000085921, Gm13686, Zswim2, Slc43a3, Or5m12, ENSMUSG00000111105, Or8h8, Or5t17, Or12e11-ps1, Or4s2b, Or4c3d, Or4b13,
Mir1955, Large2, ENSMUSG00000085261, Syt13, 4631405J19Rik, Alx4, Gm13905, ENSMUSG00000085110, ENSMUSG00000065683, Ehf, ENSMUSG00000077236, Gm13885, Paupar, ENSMUSG00000105450, Gm22813, Arl14ep, Gm20638, Muc15, Gm13922, ENSMUSG00000085448, Rasgrp1, ENSMUSG00000084028, Ivd, Mapkbp1, Pla2g4e,
ENSMUSG00000087555, Snord3b-ps2, Ell3, Gm14050, Cops2, Astl, Adra2b, AI847159, ENSMUSG00000085485, Sirpa, Ebf4, Gfra4, Hspa12b, Mir103-2, Adra1d, Gm39938, ENSMUSG00000086831, Gm14052, Gm38455, Lrrn4, Bmp2, ENSMUSG00000082399, Gm14210, Gm14083, ENSMUSG00000089898,
a, 2310005A03Rik, Myh7b, Gm15557, Gm14173, ENSMUSG00000076230, Aar2, ENSMUSG00000055494, Gm26003, Gm24379, L3mbtl1, Gtsf1l, Gm11454, Matn4, Mmp9, Cdh22, Eya2, ENSMUSG00000085129, ENSMUSG00000083436, Ptgis, Gm11475, ENSMUSG00000086348, Tfap2c, Zbp1, ENSMUSG00000078872,
Gm14410, ENSMUSG00000078868, Zfp931, Cdh4, Gm17180, Rbbp8nl, Kcnq2, Fndc11, Abhd16b, ENSMUSG00000094830, Gm38291, Gm29137, Gm33051, Gm37652, Cldn11, Slc7a14, Gm36990, Gm37353, Gm37459, Pex5l, Rpl31-ps15, 1700017G19Rik, Slc25a31, 2400006E01Rik, Gm37843,
ENSMUSG00000104241, ENSMUSG00000104166, Gm38034, Gm20750, Ccna1, 4931419H13Rik, Tm4sf1, ENSMUSG00000088570, ENSMUSG00000036381, P2ry12, Igsf10, Gm38186, ENSMUSG00000102564, ENSMUSG00000103502, ENSMUSG00000093447, Il12a, Gm25846, Gm37971, Ctso, Rbm46, Lrat, Rbm46os, Gm10710, Dchs2, ENSMUSG00000104043,
Tmem154, Gm42812, ENSMUSG00000064840, ENSMUSG00000089077, Gm27811, Fcrl5, Glmp, ENSMUSG00000103304, Gm37584, ENSMUSG00000065236, Pklr, Gm22642, S100a4, S100a7l2, Sprr2d, Gm38411, Selenbp2, Gm128, ENSMUSG00000106383, BC028528, ENSMUSG00000074398, Sec22b, Gm15999, Gm5544, Gm9678,
Hsd3b3, Tent5c, ENSMUSG00000053957, ENSMUSG00000106227, ENSMUSG00000082415, Gm43135, Mab21l3, Sycp1, ENSMUSG00000085754, Gm23077, ENSMUSG00000106453, ENSMUSG00000104973, ENSMUSG00000105659, Gm43581, Ppm1j, Cttnbp2nl, Inka2, Gm6522, ENSMUSG00000089664, ENSMUSG00000083462, Gm12525, Henmt1, ENSMUSG00000051638, Col11a1, ENSMUSG00000077741,
Dpyd, Gm10652, Slc44a3, A530020G20Rik, 4930432M17Rik, Gm43607, Gm4610, Gm42836, ENSMUSG00000106376, Mettl14, Gm42510, Gm42515, Gm25501, Gm16958, D030025E07Rik, Enpep, Gm43072, Gm43211, Gm43522, ENSMUSG00000106268, Gimd1, Slc9b1, ENSMUSG00000104710, Gm18330, Ddit4l,
ENSMUSG00000088932, 1110002E22Rik, Unc5c, ENSMUSG00000089737, Gm24728, Gm43447, ENSMUSG00000104903, Adgrl2, Gm40182, ENSMUSG00000106024, Gm43833, Lhx8, Gm37449, Gm24337, Cyp7a1, Esrp1, Fsbp, ENSMUSG00000107859, Gm11899, ENSMUSG00000081985, Gm11916, Aqp7, Dctn3, ENSMUSG00000092675, ENSMUSG00000086211,
Pax5, Igfbpl1, Foxe1, ENSMUSG00000087383, Gm22247, Anks6, Cavin4, Plppr1, Acnat1, ENSMUSG00000086267, ENSMUSG00000086470, Slc46a2, ENSMUSG00000081755, ENSMUSG00000085223, Tex53, Frmd3, ENSMUSG00000110373, ENSMUSG00000087540, Gm11266, Gm25899, ENSMUSG00000094498, Gm13283, Gm12602, Gm12607, Dmrta1,
Gm12633, Tek, 0610025J13Rik, Gm12851, Raver2, Gm12744, Ttc22, Gm12746, Dmrtb1, Lrp8, Lrp8os3, Shisal2a, 8030443G20Rik, ENSMUSG00000098491, Ptch2, Gm22980, ENSMUSG00000087228, Ccdc24, Kdm4a, Mir7226, Gm12863, Cited4, Mir6398, Ndufs5, Rhbdl2,
ENSMUSG00000084757, Tmem54, Lck, Fam167b, Hcrtr1, ENSMUSG00000093793, ENSMUSG00000095119, ENSMUSG00000080615, Ptafr, ENSMUSG00000081647, Fgr, Cd164l2, Sytl1, Sfn, ENSMUSG00000085009, Lin28a, ENSMUSG00000086884, Gm12982, ENSMUSG00000085002, Tex46, Gm12986, Gm22180, C1qb, Wnt4, Ldlrad2,
Nbl1, Gm21969, Pax7, Arhgef10l, Padi1, Spata21, ENSMUSG00000097620, ENSMUSG00000103366, ENSMUSG00000093180, Gm13059, Lrrc38, Pramel12, ENSMUSG00000028590, LOC118568704, Zfp268, Zfp980, ENSMUSG00000082195, ENSMUSG00000081179, Nppa, Draxin, ENSMUSG00000082860, Pex14, Slc2a5, ENSMUSG00000087094, Tnfrsf9,
Chd5, Arhgef16, Actrt2, Mxra8, Tnfrsf18, Ttll10, Gm43825, ENSMUSG00000104950, ENSMUSG00000106064, Zfp804b, Gm15730, Gm42490, Abcb1a, ENSMUSG00000114430, Grm3, Sema3d, Gm43519, Gm52805, Pmpcb, ENSMUSG00000096832, ENSMUSG00000086697, Gm55896, ENSMUSG00000095205, ENSMUSG00000067719, Gm26648,
Wdr86, ENSMUSG00000088842, Gm22656, ENSMUSG00000105422, Dpp6, Mnx1, Gm42450, Otof, Mapre3, ENSMUSG00000106229, Gm43808, Gckr, Gm24003, Gm43458, Mir3097, Dok7, Psapl1, Gm42507, Gm40318, Gm1043, Mir6417, Gm43176, Gm43178, Slc34a2, ENSMUSG00000090642,
C030018K13Rik, Gm42566, Tlr1, Gm43628, Gm42725, Gm43769, 9130230L23Rik, ENSMUSG00000106706, Gm43282, Slc30a9, Kctd8, ENSMUSG00000093129, Gabra4, Gm42569, Gm43499, Cwh43, 1700019F05Rik, Lnx1, ENSMUSG00000085657, Gm17906, Gm42802, Gm43658, Nmu, ENSMUSG00000044058, ENSMUSG00000106282,
Stap1, Sult1b1, Jchain, Pf4, U90926, Gm43144, Paqr3, Cfap299, 4930522N08Rik, Plac8, ENSMUSG00000105097, 9430085M18Rik, ENSMUSG00000106586, Mir5619, Gbp8, Gbp4, Gm26519, Ephx4, Gm42902, Gm9850, ENSMUSG00000106028, Chfr, ENSMUSG00000099130, Gm43119, E130006D01Rik,
Gm26953, ENSMUSG00000098395, Cryba4, Gm27004, Gm43247, Lhfpl7, Sgsm1, 1700069L16Rik, Foxn4, Oasl1, Gm13822, 4930401G09Rik, Sirt4, Cit, Ccdc60, Gm15727, Gm10390, Lhx5, Lhx5as1, Sds, Gm15546, Adam1b, ENSMUSG00000104999, Gm15547, Gm15842,
Gm43359, A930024E05Rik, Abcb9, Pitpnm2os2, Gm43340, Rflna, Tmem132c, Gm42979, ENSMUSG00000107216, Gm42588, Gm43019, Mir7228, Eln, ENSMUSG00000107318, ENSMUSG00000107322, Abhd11os, Fkbp6, ENSMUSG00000085026, Mir721, Gm43649, Trim56, Mir6418, Prkar1b, Cyp2w1, Gper1,
Tmem184a, ENSMUSG00000087248, Card11, ENSMUSG00000084934, ENSMUSG00000104836, Gm7291, Grid2ip, Gm42502, Ocm, 2900089D17Rik, Gm15708, Zkscan5, Cyp3a11, 4930573C15Rik, Mtus2, Alox5ap, ENSMUSG00000107271, Gm43152, Gm42642, ENSMUSG00000106734, Calcr, Gng11, Col1a2, Gm26696, Pon3,
Asb4, ENSMUSG00000084418, Gm42852, Aass, Cadps2, Tmem229a, Gpr37, Gm20756, Cpa2, Gm13833, Gm13848, Gm43154, Akr1b8, Akr1b7, Gm13864, Gm23231, Atp6v0a4, Mir7670, Mgam, Epha1, Gm44282, Mir704, Gimap4, Gimap6, Gimap5,
ENSMUSG00000107727, Stk31, ENSMUSG00000118645, ENSMUSG00000108236, ENSMUSG00000086427, ENSMUSG00000098969, Hoxa13, ENSMUSG00000098484, Gm44080, Gm16499, Tril, ENSMUSG00000108060, Wipf3, Vmn1r9, Gm42889, Tacstd2, Gm25910, Igkv14-126, Igkv10-96, Igkv19-93, Igkv4-86, Igkv4-81, Igkv4-79, Igkv5-48, Igkv3-5,
Foxi3, Rpl34-ps1, Thnsl2, Gm26628, Sftpb, Sh2d6, 2310069B03Rik, Vax2, Vax2os, ENSMUSG00000098848, Gm25054, Dysf, ENSMUSG00000088849, Spr-ps1, Emx1, Fbxo41, Nat8, Gm7545, Gm44187, ENSMUSG00000107432, ENSMUSG00000089781, Gm44123, Gm44002, ENSMUSG00000107397, 4930590J08Rik,
Fgd5, Gm43923, Gm26175, Gm33201, Gm23234, Gm43946, Gm9871, Gm16433, ENSMUSG00000077262, Atp2b2, Gm43911, Syn2, ENSMUSG00000097486, Mkrn2os, Efcab12, Ret, B4galnt3, 1700072O05Rik, Mical3, Gm44014, Gm43945, 1700063H04Rik, Gm16557, Slc2a3, Gnb3,
Gpr162, Prmt8, Tspan11, ENSMUSG00000076327, Tex52, Gm44596, Clec2g, BC064078, Gm44000, Tmem52b, Klrk1, Klra6, Klra14-ps, 4933406J09Rik, Ube2q2l, Rerg, Pik3c2g, Gm44158, Gm44013, Kcnj8, Gm44306, Sox5, Gm26666, Gm15687, Lmntd1,
Rep15, Mansc4, Gm43913, ENSMUSG00000107894, Gm29708, AU018091, Gm20553, Cacng8, Lair1, Gm15931, Gm15494, Syt5, Il11, Zfp579, ENSMUSG00000109080, Zfp582, Zik1, ENSMUSG00000110076, Slc27a5, ENSMUSG00000087915, Obox4-ps2, Obox6, Meis3, Ptgir, Psg16,
ENSMUSG00000074355, Gm25134, Ppp1r13l, Nkpd1, Igsf23, Nlrp5, Zfp108, ENSMUSG00000118562, ENSMUSG00000088354, ENSMUSG00000108360, Gm44970, Grik5, Pou2f2, Tgfb1, ENSMUSG00000108487, Gm50480, Shkbp1, Gm26891, Ccer2, Capn12, Spred3, Gm44632, Cox7a1, Hcst, Aplp1,
Dmkn, Cd22, Hpn, Scgb2b1, Scgb2b2, ENSMUSG00000102002, Scgb2b7, Scgb2b10, Scgb2b20, ENSMUSG00000101975, Gm12756, Zfp536, ENSMUSG00000108332, Cd33, 2310002F09Rik, Klk1b7-ps, Spib, Snord35a, Snord34, Snord32a, ENSMUSG00000110357, Ca11, Tph1, ENSMUSG00000087298, Ldhc,
Gm45737, Gm18351, Gm18353, ENSMUSG00000088722, Tubgcp5, Rps12l1, Gabra5, Gabrb3, Gm6226, ENSMUSG00000096496, Gm32633, Gm44752, Gm44669, ENSMUSG00000086628, ENSMUSG00000108821, Mctp2, St8sia2, ENSMUSG00000108603, Gm44639, LOC118567517, Ap3s2, ENSMUSG00000097699, Gm15880, Slc28a1, Gm10160,
Gm45867, Bnc1, ENSMUSG00000052779, Gm44916, Gm45838, Gm22177, Vmn2r-ps78, ENSMUSG00000094780, Gm44861, Ccdc83, Ccdc89, Dlg2, Gm45200, Omp, ENSMUSG00000055446, Gm23479, Mogat2, Serpinh1, Tpbgl, ENSMUSG00000053360, Atg16l2, Stard10, Folr1, Il18bp, Gm18255,
Or51a7, Or52f1-ps1, Trim6, Or56b1, Tub, Lmo1, Ascl3, Gm45515, ENSMUSG00000099803, Ampd3, Irag1, Gm45355, Gm15500, ENSMUSG00000108650, Syt17, Tmc7, Tmc5, Acsm1, Gm45792, Ppp1ccb, Vwa3a, Gm44661, Sdr42e2, Scnn1g, Chp2,
Gm44663, Gm30717, Gdpd3, Gm44856, Fimp1, Gm21984, AI467606, Tmem265, Ctf1, 4931431B13Rik, ENSMUSG00000099232, Dmbt1, Hmx2, Gpr26, ENSMUSG00000110282, Gm28747, Clrn3, C030029H02Rik, Tcerg1l, Gm16201, Or6f2, Syce1, Scgb1c1, C330022C24Rik, Ifitm6,
Sigirr, Irf7, Sct, Drd4, Gm25416, Ifitm10, Gm49369, Lsp1, Prr33, Cdkn1c, Gm23297, Gm44999, Gm44930, Fgf3, Fgf4, Saxo5, Rprl3, Cd209e, Prr36, Lrrc8e, Slc10a2, ENSMUSG00000108941, Gm45073, Gm44621, Nalf1,
ENSMUSG00000105098, ENSMUSG00000108847, Gm45592, ENSMUSG00000093319, A230072I06Rik, ENSMUSG00000086770, ENSMUSG00000091443, Mir1968, Gm7669, Dlgap2, ENSMUSG00000098322, Defb1, Gm45452, Mrps31, Gm45555, ENSMUSG00000106605, Nkx6-3, ENSMUSG00000088736, Htra4, Gm45251, ENSMUSG00000109953, Gm45252, ENSMUSG00000097442, Gm9951, Gm35021,
Gm45566, B430010I23Rik, 2810404M03Rik, Gm45458, ENSMUSG00000084954, Ccdc110, Gm45253, Cldn22, Gm45360, Gm45358, Ddx60, Gm45418, Tll1, Gm45445, Npy1r, Gm45911, Nat3, Gm22018, Csgalnact1, Tm6sf2, Il12rb1, ENSMUSG00000020887, ENSMUSG00000110569, Tmem38a, Isx,
ENSMUSG00000074235, ENSMUSG00000109873, Gm45434, Podnl1, Lyl1, Abcc12, Gm45504, Gm35963, Gm22428, Irx3, Slc6a2, ENSMUSG00000093005, Mt4, Gm45804, ENSMUSG00000110710, Mir138-2, Adgrg5, Gm45854, Ndrg4, Gm45762, ENSMUSG00000110661, Gm45663, Bean1, Gm45711, Cmtm1,
Gm45877, Gm33023, Gm45782, Ces2e, Plekhg4, ENSMUSG00000080021, ENSMUSG00000060019, Nqo1, Hp, Calb2, Hydin, ENSMUSG00000097409, Gm22701, ENSMUSG00000105131, Ldhd, Gm22827, Gm30052, Vat1l, ENSMUSG00000090217, Sdr42e1, Slc38a8, ENSMUSG00000110453, Meak7, Gm15684, ENSMUSG00000080549,
Gm26537, ENSMUSG00000104484, Foxl1, 1700018B08Rik, Gm27045, ENSMUSG00000110656, Gm10612, Acsf3, Gm39271, Def8, ENSMUSG00000088233, ENSMUSG00000088632, 4732419C18Rik, ENSMUSG00000089745, Gm31718, Gm3952, Gm17535, Gucy1a2, Mmp1b, Mir5618, Trpc6, Cwc15, Kdm4d, Fat3, Zfp426,
Epor, ENSMUSG00000110759, Gm47670, Dpy19l2, Tbx20, Gm25346, B3gat1, Opcml, Gm47716, ENSMUSG00000097701, ENSMUSG00000111771, Gm31871, Robo3, Nrgn, Ubash3b, Mir100hg, Gm48740, Gm35835, ENSMUSG00000111167, ENSMUSG00000093745, ENSMUSG00000111415, Gm20444, ENSMUSG00000088028, Gm26306, Gm47186,
Gm47230, Gm47964, Fxyd6, Gm47160, Drd2, Ttc12, Tex12, Btg4, Pou2af1, ENSMUSG00000032048, Exph5, Elmod1, Tnfaip8l3, Sh2d7, ENSMUSG00000087801, Acsbg1, Chrna5, Isl2, Gm17226, Pstpip1, Cyp1a1, 1600029O15Rik, Bbs4, Gm49759, ENSMUSG00000111147,
ENSMUSG00000111180, B930092H01Rik, ENSMUSG00000111232, Spesp1, ENSMUSG00000111193, Gm36033, Slc51b, Fbxl22, Gm4978, Foxb1, ENSMUSG00000096160, Lipc, Gm37150, Gm27255, Gnb5, Hmgcll1, Gm26903, Gm47789, Gm47818, Gcm1, Gsta1, Gm26377, Filip1, Gm9531, Gm27216,
LOC118567674, Lca5, Gm37307, 4930554C24Rik, Gm16202, Ripply2, ENSMUSG00000103710, Zfp949, Bcl2a1a, Ctsh, Gm20561, Plscr4, Slc9a9, ENSMUSG00000100825, Trpc1, Gm38375, Gm37195, Gm50488, Foxl2, Foxl2os, ENSMUSG00000103857, Gm16004, Gm29143, Gm36957, Gm36958,
Slco2a1, Gm25904, Gm29208, Mirlet7g, Cacna2d2, Zmynd10, Uba7, Gm20661, ENSMUSG00000088955, 1700102P08Rik, Gm37678, ENSMUSG00000095798, Col7a1, Fbxw13, Rp31-ps19, ENSMUSG00000089082, Gm48038, Itga9, Gm49427, Mobp, ENSMUSG00000111498, Myrip, Entpd3, Gm47064, Gm17157,
Klhl40, Gm47108, Ccdc13, Gask1a, 9530059O14Rik, Gm47134, Gm47136, Topaz1, ENSMUSG00000097322, Zfp660, Gm17020, Akap4, Ccdc120, Slc38a5, B630019K06Rik, Rpgr, Mpc1l, Maob, Gm5124, Gm14549, Gm15008, Nkap, ENSMUSG00000080942, Thoc2, ENSMUSG00000098271,
Mir717, AW822252, ENSMUSG00000081119, ENSMUSG00000086711, Smim10l2a, Gm2155, Slc9a6, Zic3, Gm6760, Ids, Fate1, Hcfc1, ENSMUSG00000080829, Tafazzin, Dnase1l1, Fam3a, Nr0b1, Gm24812, AU015836, Gspt2, Ophn1, ENSMUSG00000073051, Gm6184, Nhsl2, ENSMUSG00000098825,
Zdhhc15, Fndc3c1, Lpar4, P2ry10, P2ry10b, ENSMUSG00000083392, Apool, Zfp711, Chm, Dach2, Srpx2, Nox1, Nxf2, Zmat1, Tcp11x2, Bex3, Zcchc18, Ripply1, Psmd10, Atg4a, ENSMUSG00000082890, Chrdl1, ENSMUSG00000082423, Gm15161, Gpr143,
Spin2c, Cnksr2, Scml2, Gm17604, Egfl6, Gm15261, G530011O06Rik, Gm15726, Uty
